Organism: Homo sapiens
Source: Gene Ontology annotations
Aspect: biological process
Evidence codes: IBA biological aspect of ancestor; IDA direct assay; IEA electronic annotation; IGI genetic interaction; IMP mutant phenotype; ISS sequence or structural similarity; TAS traceable author statement

Genes annotated directly (33):
- ANKS1A (ankyrin repeat and sterile alpha motif domain containing 1A): involved in, ISS; IBA; IEA
- ABL1 (ABL proto-oncogene 1, non-receptor tyrosine kinase): involved in, IEA
- EPHA7 (EPH receptor A7): involved in, IDA PMID:17726105; IBA; IEA
- EPHA1 (EPH receptor A1): involved in, IEA
- EPHA10 (EPH receptor A10): involved in, IBA; IEA
- CDK5R1 (cyclin dependent kinase 5 regulatory subunit 1): involved in, ISS; IEA
- EPHA8 (EPH receptor A8): involved in, ISS; IBA; IEA
- SIPA1L1 (signal induced proliferation associated 1 like 1): involved in, ISS; IEA
- EFNA2 (ephrin A2): involved in, IEA; ISS; IBA
- EPHB2 (EPH receptor B2): involved in, ISS; ISS (negatively regulates MAP kinase kinase activity; negatively regulates ERK1 and ERK2 cascade); IBA
- EFNB2 (ephrin B2): involved in, IDA PMID:12734395; IEA; IBA
- NGEF (neuronal guanine nucleotide exchange factor): involved in, TAS; ISS; IEA
- EPHB3 (EPH receptor B3): involved in, IDA PMID:15536074; IDA PMID:8397371; IBA; IEA
- NTRK1 (neurotrophic receptor tyrosine kinase 1): involved in, IEA
- CRK (CRK proto-oncogene, adaptor protein): involved in, IDA PMID:11870224
- EPHA4 (EPH receptor A4): involved in, IDA PMID:12775584; IGI with EFNA1, EFNA3 (part of positive regulation of amyloid precursor protein catabolic process) PMID:24217950; ISS; IBA; 1 more
- PTPN11 (protein tyrosine phosphatase non-receptor type 11): involved in, IDA PMID:10655584
- EFNA4 (ephrin A4): involved in, IEA; IBA
- RASA1 (RAS p21 protein activator 1): involved in, IMP PMID:22555806; TAS
- EPHA6 (EPH receptor A6): involved in, IBA; IEA
- EPHA5 (EPH receptor A5): involved in, IDA PMID:7748564; ISS; IBA
- CHN1 (chimerin 1): involved in, ISS; IBA
- EFNA1 (ephrin A1): involved in, IDA PMID:10655584; IDA PMID:12794130; IGI with LYN (has input EPHA4) PMID:24217950; IGI with EPHA4 (part of positive regulation of amyloid precursor protein catabolic process) PMID:24217950; 2 more
- EFNB3 (ephrin B3): acts upstream of or within, IDA PMID:8808709 | involved in, IBA
- EPHB4 (EPH receptor B4): involved in, IDA PMID:12734395; IBA; IEA
- EFNA3 (ephrin A3): involved in, IGI with EPHA4 (part of positive regulation of amyloid precursor protein catabolic process) PMID:24217950; IEA; ISS; IBA
- EPHB1 (EPH receptor B1): involved in, IDA PMID:12925710; IDA PMID:18034775; IBA; IEA
- EFNA5 (ephrin A5): involved in, IDA PMID:11870224; IDA PMID:7748564; IEA; ISS; 1 more
- EPHA2 (EPH receptor A2): involved in, IDA PMID:10655584; IDA PMID:20861311
- PTK2 (protein tyrosine kinase 2): involved in, IDA PMID:10655584
- EFNB1 (ephrin B1): involved in, IEA; IBA
- EPHA3 (EPH receptor A3): involved in, IDA PMID:11519828; IDA PMID:11870224; IBA; IEA
- LYN (LYN proto-oncogene, Src family tyrosine kinase): involved in, IGI with EFNA1 (has input EPHA4; part of positive regulation of amyloid precursor protein catabolic process) PMID:24217950; TAS

Genes annotated directly: involved in, IBA (4):
- NCK1 (NCK adaptor protein 1)
- ANKS1B (ankyrin repeat and sterile alpha motif domain containing 1B)
- NCK2 (NCK adaptor protein 2)
- EPHB6 (EPH receptor B6)

Genes annotated directly: involved in, TAS (7):
- ARHGEF28 (Rho guanine nucleotide exchange factor 28)
- ARHGEF7 (Rho guanine nucleotide exchange factor 7)
- FYN (FYN proto-oncogene, Src family tyrosine kinase)
- KALRN (kalirin RhoGEF kinase)
- PAK1 (p21 (RAC1) activated kinase 1)
- PAK3 (p21 (RAC1) activated kinase 3)
- TIAM1 (TIAM Rac1 associated GEF 1)

Genes annotated directly: involved in, TAS; IEA (4):
- SRC (SRC proto-oncogene, non-receptor tyrosine kinase)
- MMP2 (matrix metallopeptidase 2)
- YES1 (YES proto-oncogene 1, Src family tyrosine kinase)
- MMP9 (matrix metallopeptidase 9)

GO term: ephrin receptor signaling pathway
The series of molecular signals initiated by ephrin binding to its receptor, and ending with the regulation of a downstream cellular process, e.g. transcription.
Identifier: GO:0048013
Synonyms: Eph receptor signaling pathway; Eph receptor signalling pathway
Parent terms: is a cell surface receptor protein tyrosine kinase signaling pathway
